NKX6-2 (NK6 homeobox 2)
Homo sapiens, ChEA3 tissue library, adipose

Content: genes co-expressed with the factor in samples of this tissue

Co-expressed genes (300):
LINC00674, SERTM2, CLVS2, RP11-407P15.1, OR52H2P, CTD-2207L17.1, SPINK7, MGAM2, RP11-123K3.4, RP13-210D15.4, DPPA2P4, ANKRD18CP, SLC39A12, CEACAM20, RP11-15B24.3, C3orf85, ALPI, CPLX3, MRPL35P3, UGT2B17, OR6F1, UBE2L2, RP11-343C2.7, GLUD1P6, PPP1R2P1,
CTC-295J13.3, HCG22, CALML3, RP1-37E16.12, FAM25A, RP11-403I13.4, RP11-403I13.9, RP11-84A14.6, CTD-2547E10.6, PDE4DIPP4, CEP164P1, CYP4A26P, DEFB109B, RP11-672F9.1, CTD-2285G11.1, RP11-613H2.1, KRTAP5-2, AC005779.2, GPR79P, LGALS9DP, FAM3D, RP11-404P21.9, RP11-303G3.6, RP11-433C9.3, GRM5,
ZNF705A, ZCCHC12, PARP4P3, CYP4A27P, RP11-586K12.13, KCNK4, VPS11, PFN1P3, RP11-508N22.9, LCT, ENPP7P4, ENPP7P3, LY6D, CFAP47, RP4-614O4.11, HNRNPA1P7, HSFY2, XX-FW81066F1.2, APOA4, ANTXRLP1, SIGLEC22P, SI, GLUD1P2, RAB40AL, RP11-343C2.9,
ENPP7P1, AF001550.9, AC004381.8, CTXN2, RP11-77K12.5, AC144568.4, RP11-474N8.9, MRPL42P4, RFPL1, RP11-885B4.2, AC016582.2, PFN1P4, ZP3RP, RP11-193F5.4, RP11-741G21.1, TRGV1, CHRM1, RP11-157L3.6, DASS-23B5.1, FSTL5, CCDC196, BRINP3, IFITM4P, RPS10P14, COX7BP2,
PGBD4P3, KCNJ10, BMS1P7, RP11-402G3.5, RP3-391O22.3, AP005242.1, YTHDF3, RP11-382B18.5, AC092835.2, CTD-2313N18.7, RP11-392E22.5, PTP4A1P6, RP11-697N18.3, CD99P1, RP11-6B6.3, SPTLC1P1, AC000095.12, ANKRD62P1, AGAP13P, CTD-2666L21.1, ARSLP1, DUXAP8, CDH9, INHCAP, RP11-402G3.3,
RP3-465N24.5, SRP54-AS1, RP11-605P22.1, SMURF2P1, RP11-481L19.3, TDH, CA7, CSPG4P5, CLCA4, GLYCAM1, DDN, NBPF5P, RP11-74C1.2, TMEM238L, UPK1A, RP5-937E21.8, RP11-23J9.6, ACSM5P1, RPL13P6, CCDC175, RP11-157F24.1, RP11-1223D19.2, RP11-454P7.3, RPL7P42, FAM25BP,
TRIM31, RP13-210D15.9, SLC17A6, OR2A4, PRSS51, RP11-505K9.4, RP11-848G14.2, LA16C-60H5.7, DEFB109A, ACSM4, KCNJ4, BMS1P4, HMGN2P27, NUS1P2, TRIM26BP, SMIM2, WASHC2FP, SERPINA15P, KRT18P12, DEFA6, RP11-1223D19.1, HMGN2P38, AC007272.3, PTMAP4, RP11-96L14.7,
RP11-330M2.4, ALPP, KCNC2, AC025263.3, RP11-55J15.2, CCDC150P1, RP11-795F19.5, RNASE7, RP11-23J9.7, EEF1DP2, UBE2Q2P6, RP11-213G2.1, RNY4P13, RP11-64D22.5, LDC1P, CTNNA2, RP11-119J18.1, CATSPERZ, MS4A15, RP11-401E9.3, GIMD1, BP-2171C21.2, ANOS2P, RSU1P2, SPDYE18,
RPS21P4, PARGP1, DEFB131A, RP11-425L10.1, CKS1BP7, TPTE2P5, AC129778.2, RP11-553K23.2, OR3A3, GCSHP3, MIPEPP3, EVX1, ACMSD, RP11-113C12.4, CDX1, GJA9, RPL23AP11, RP11-403F21.4, H3P4, LMAN1L, AC055876.1, LRRC7, BMS1P17, PPP1R2, NDP,
OR8T1P, DEFB109D, RP11-307N16.6, ANKFN1, RP4-533D7.3, ZNF705EP, FAM91A3P, AC007228.8, GPR61, CH17-270A2.2, UGT2B7, AC007389.1, TMEM191C, ST3GAL1P1, RP11-262H14.11, RFPL2, RP11-686G8.1, MISFA, SCAMP1, PFN1P6, NR2E3, WASHC2EP, MBL3P, LYPD8, RP11-574E24.3,
CCDC192, RP11-145E5.5, FAM187B2P, RP11-274B21.13, FAM238A, STRIP1, RP11-119D9.4, RNASE3, AC009120.3, RPL23AP51, RPSAP41, AC073464.7, RPL23AP34, RP11-353N4.5, RPL23AP53, RP11-403P17.5, RP11-204M4.2, CCL27, TMEM191B, RUNDC3A, KRT18P60, PPP1R2P2, CR848007.2, RP11-506K19.1, KHDRBS2,
RP11-1221G12.2, PPP1R2P4, RPL23AP64, RP11-346M5.1, OR51B5, RP11-43F13.1, MT1X, SLC25A24P1, RP11-496I2.5, RP11-727A23.1, RP11-763B22.3, PYY2, OR2A1, RP3-511B24.5, RP11-58C22.1, OR2A42, ZNF839P1, LILRA4, RP11-248C1.3, RP11-322E11.6, RPL23AP1, SLC68A1, RP11-267J23.4, RAB3A, RP11-182J1.14
